GO term: 90S preribosome
Species: Mus musculus
Database: Gene Ontology annotations
Description: A large ribonucleoprotein complex considered to be the earliest preribosomal complex. In S. cerevisiae, it has a size of 90S and consists of the 35S pre-rRNA, early-associating ribosomal proteins most of which are part of the small ribosomal subunit, the U3 snoRNA and associated proteins.
Identifier: GO:0030686
Parent terms: is a preribosome
Child terms with annotated genes: Noc1p-Noc2p complex (2); Noc4p-Nop14p complex (2); Pwp2p-containing subcomplex of 90S preribosome (4); UTP-C complex (2); Mpp10 complex (3); PeBoW complex (3)
Aspect: cellular component
Evidence codes: IBA biological aspect of ancestor; IEA electronic annotation

Genes annotated directly (2):
- Slx9 (SLX9 ribosome biogenesis factor): part of, IEA
- Utp4 (UTP4 small subunit processome component): part of, IEA

Genes annotated directly: part of, IBA (7):
- Kri1 (KRI1 homolog)
- Nop9 (NOP9 nucleolar protein)
- Rrp36 (ribosomal RNA processing 36)
- Srfbp1 (serum response factor binding protein 1)
- Tbl3 (transducin (beta)-like 3)
- Tsr1 (TSR1 20S rRNA accumulation)
- Utp20 (UTP20 small subunit processome component)

Further genes annotated to more specific terms (16):
Bop1 Casp8 Imp3 Imp4 Mphosph10 Noc2l Noc4l Nol6 Nop14 Pes1 Pwp2 Rrp7a Utp18 Utp6 Wdr12 Wdr3
